stomach cancer
Drosophila melanogaster, Alliance of Genome Resources disease annotations

A gastrointestinal system cancer that is located in the stomach.

Identifier: DOID:10534
Synonyms: cancer of stomach; gastric cancer; gastric cancers; stomach cancers
Parent terms: is a gastrointestinal system cancer; is a Stomach Neoplasms
Child terms with annotated genes: cardia cancer (2); stomach carcinoma (53)
Evidence codes: IEA electronic annotation

Associated genes (159):
- Abl: marker via orthology, IEA based on ABL1 (Hsa)
- Acer: implicated via orthology, IEA based on ACE (Hsa)
- AIMP3 (aaRS-interacting multifunctional protein 3): marker via orthology, IEA based on EEF1E1 (Hsa)
- Akr1B (Aldo-keto reductase 1B): marker via orthology, IEA based on AKR1B1 (Hsa)
- alpha-Est3: marker via orthology, IEA based on CES1 (Hsa)
- alpha-Est4: marker via orthology, IEA based on CES1 (Hsa)
- alpha-Est5: marker via orthology, IEA based on CES1 (Hsa)
- Ance: implicated via orthology, IEA based on ACE (Hsa)
- Ance-2: implicated via orthology, IEA based on ACE (Hsa)
- Ance-3: implicated via orthology, IEA based on ACE (Hsa)
- Ance-4: implicated via orthology, IEA based on ACE (Hsa)
- Ance-5: implicated via orthology, IEA based on ACE (Hsa)
- Apc: implicated via orthology, IEA based on APC (Hsa)
- Apc2: implicated via orthology, IEA based on APC (Hsa)
- arm: marker via orthology, IEA based on CTNNB1 (Hsa)
- Arpc1: marker via orthology, IEA based on ARPC1B (Hsa)
- asp: marker via orthology, IEA based on ASPM (Hsa)
- Atpalpha: marker via orthology, IEA based on ATP4A (Hsa)
- B-H1: marker via orthology, IEA based on BARHL2 (Hsa)
- B-H2: marker via orthology, IEA based on BARHL2 (Hsa)
- babo: implicated via orthology, IEA based on ACVR1B (Hsa) | marker via orthology, IEA based on ACVR1B (Hsa)
- bi: marker via orthology, IEA based on TBX3 (Hsa)
- btl: implicated via orthology, IEA based on FGFR2 (Hsa), FGFR4 (Hsa); IEA based on FGFR4 (Hsa) | marker via orthology, IEA based on FGFR2 (Hsa), FGFR4 (Hsa)
- CalpA: implicated via orthology, IEA based on CAPN9 (Hsa)
- Calr: marker via orthology, IEA based on CALR (Hsa)
- Ccn: marker via orthology, IEA based on CCN3 (Hsa)
- Cdk12: marker via orthology, IEA based on CDK12 (Hsa)
- CG10086: marker via orthology, IEA based on Txnip (Rno)
- CG1105: marker via orthology, IEA based on Txnip (Rno)
- CG14073: implicated via orthology, IEA based on BCOR (Hsa)
- CG17124: marker via orthology, IEA based on PPP1R14A (Hsa)
- CG18745: marker via orthology, IEA based on Txnip (Rno)
- CG18746: marker via orthology, IEA based on Txnip (Rno)
- CG18747: marker via orthology, IEA based on Txnip (Rno)
- CG18748: marker via orthology, IEA based on Txnip (Rno)
- CG2641: marker via orthology, IEA based on Txnip (Rno)
- CG2993: marker via orthology, IEA based on Txnip (Rno)
- CG30016: marker via orthology, IEA based on TTR (Hsa)
- CG3999: marker via orthology, IEA based on GLDC (Hsa)
- CG4757: marker via orthology, IEA based on CES1 (Hsa)
- CG5096 (uncharacterized protein): marker via orthology, IEA based on LRRN1 (Hsa)
- CG7560: implicated via orthology, IEA based on MTHFR (Hsa)
- CG7786 (uncharacterized protein): marker via orthology, IEA based on HLF (Hsa)
- CG8349: marker via orthology, IEA based on CDA (Hsa)
- CG8353: marker via orthology, IEA based on CDA (Hsa)
- CG8360: marker via orthology, IEA based on CDA (Hsa)
- clt: marker via orthology, IEA based on CES1 (Hsa)
- csw: implicated via orthology, IEA based on PTPN11 (Hsa)
- ct: marker via orthology, IEA based on CUX1 (Hsa)
- CycD: marker via orthology, IEA based on CCND2 (Hsa)
- Cyp303a1: implicated via orthology, IEA based on CYP2E1 (Hsa)
- Daxx: marker via orthology, IEA based on DAXX (Hsa)
- Dcp-1: implicated via orthology, IEA based on CASP3 (Hsa) | marker via orthology, IEA based on CASP3 (Hsa)
- Dcr-1: marker via orthology, IEA based on DICER1 (Hsa)
- Ddr: implicated via orthology, IEA based on DDR2 (Hsa)
- Decay: implicated via orthology, IEA based on CASP3 (Hsa) | marker via orthology, IEA based on CASP3 (Hsa)
- DhpD: marker via orthology, IEA based on GDA (Hsa)
- Dredd: implicated via orthology, IEA based on CASP10 (Hsa)
- Drice: marker via orthology, IEA based on CASP3 (Hsa) | implicated via orthology, IEA based on CASP3 (Hsa)
- E(z): implicated via orthology, IEA based on EZH2 (Hsa) | marker via orthology, IEA based on EZH2 (Hsa)
- E5: implicated via orthology, IEA based on EMX2 (Hsa)
- eEF2: marker via orthology, IEA based on EEF2 (Hsa) | implicated via orthology, IEA based on EEF2 (Hsa)
- Egfr: implicated via orthology, IEA based on ERBB2 (Hsa)
- emb: marker via orthology, IEA based on XPO1 (Hsa)
- ems: implicated via orthology, IEA based on EMX2 (Hsa)
- ena: implicated via orthology, IEA based on ENAH (Hsa)
- Eph: marker via orthology, IEA based on EPHB1 (Hsa)
- Ephrin: marker via orthology, IEA based on EFNB1 (Hsa); IEA based on EFNB2 (Hsa)
- Ercc1: implicated via orthology, IEA based on ERCC1 (Hsa) | marker via orthology, IEA based on ERCC1 (Hsa)
- Est-P: marker via orthology, IEA based on CES1 (Hsa)
- FBXO11: marker via orthology, IEA based on FBXO11 (Hsa)
- fkh: marker via orthology, IEA based on FOXA1 (Hsa) | implicated via orthology, IEA based on FOXA1 (Hsa)
- FucTB: implicated via orthology, IEA based on POFUT4 (Hsa) | marker via orthology, IEA based on POFUT4 (Hsa)
- Gpxl: implicated via orthology, IEA based on GPX1 (Hsa), GPX3 (Hsa); IEA based on GPX3 (Hsa)
- GstT1: implicated via orthology, IEA based on GSTT1 (Hsa)
- GstT2: implicated via orthology, IEA based on GSTT1 (Hsa)
- GstT3: implicated via orthology, IEA based on GSTT1 (Hsa)
- GstT4: implicated via orthology, IEA based on GSTT1 (Hsa)
- HDAC1: implicated via orthology, IEA based on HDAC2 (Hsa) | marker via orthology, IEA based on HDAC2 (Hsa)
- hh: marker via orthology, IEA based on SHH (Hsa)
- hop: implicated via orthology, IEA based on JAK2 (Hsa); IEA based on JAK1 (Hsa) | marker via orthology, IEA based on JAK2 (Hsa)
- htl: marker via orthology, IEA based on FGFR2 (Hsa), FGFR4 (Hsa) | implicated via orthology, IEA based on FGFR4 (Hsa); IEA based on FGFR2 (Hsa), FGFR4 (Hsa)
- HtrA2: marker via orthology, IEA based on HTRA1 (Hsa), HTRA2 (Hsa)
- hyd: marker via orthology, IEA based on UBR5 (Hsa)
- Jhedup: marker via orthology, IEA based on CES1 (Hsa)
- JhI-21: marker via orthology, IEA based on SLC7A5 (Hsa)
- kay (kayak): implicated via orthology, IEA based on FOSL1 (Hsa)
- Kdm4A: implicated via orthology, IEA based on KDM4B (Hsa)
- Kdm4B: implicated via orthology, IEA based on KDM4B (Hsa)
- Kdm5: marker via orthology, IEA based on KDM5C (Hsa)
- Klp67A: marker via orthology, IEA based on KIF18A (Hsa)
- Lpt (Lost PHDs of trr): implicated via orthology, IEA based on KMT2C (Hsa)
- LRP1: implicated via orthology, IEA based on LRP1B (Hsa)
- luna: implicated via orthology, IEA based on KLF6 (Hsa)
- lz (lozenge): marker via orthology, IEA based on RUNX1 (Hsa)
- Lztr1: marker via orthology, IEA based on LZTR1 (Hsa)
- mnd: marker via orthology, IEA based on SLC7A5 (Hsa)
- msn: marker via orthology, IEA based on MAP4K4 (Hsa)
- mt:CoII: marker via orthology, IEA based on MT-CO2 (Hsa)
- mus201: implicated via orthology, IEA based on ERCC5 (Hsa)
- nAChRalpha3: implicated via orthology, IEA based on CHRNA3 (Hsa)
- Ndc80: marker via orthology, IEA based on NDC80 (Hsa)
- nrv1: implicated via orthology, IEA based on ATP4B (Hsa)
- nrv2: implicated via orthology, IEA based on ATP4B (Hsa)
- nrv3: implicated via orthology, IEA based on ATP4B (Hsa)
- osa: marker via orthology, IEA based on ARID1A (Hsa) | implicated via orthology, IEA based on ARID1A (Hsa)
- p53: implicated via orthology, IEA based on TP53 (Hsa) | marker via orthology, IEA based on TP73 (Hsa)
- Parp1: marker via orthology, IEA based on PARP1 (Hsa)
- Pc (Polycomb): marker via orthology, IEA based on CBX7 (Hsa)
- PCNA: marker via orthology, IEA based on PCNA (Hsa)
- PCNA2: marker via orthology, IEA based on PCNA (Hsa)
- Pdp1: marker via orthology, IEA based on HLF (Hsa)
- phtm: implicated via orthology, IEA based on CYP2E1 (Hsa)
- Psi: marker via orthology, IEA based on FUBP1 (Hsa)
- ptc: marker via orthology, IEA based on PTCH1 (Hsa) | implicated via orthology, IEA based on PTCH1 (Hsa)
- Pten (Phosphatase and tensin homolog): marker via orthology, IEA based on PTEN (Hsa)
- Pvr: implicated via orthology, IEA based on KDR (Hsa) | marker via orthology, IEA based on CSF1R (Hsa)
- Rac1: marker via orthology, IEA based on RAC1 (Hsa)
- Rac2: marker via orthology, IEA based on RAC1 (Hsa)
- Ras85D: implicated via orthology, IEA based on KRAS (Hsa)
- raskol: implicated via orthology, IEA based on DAB2IP (Hsa) | marker via orthology, IEA based on DAB2IP (Hsa)
- rdx: marker via orthology, IEA based on SPOP (Hsa)
- regucalcin: marker via orthology, IEA based on RGN (Hsa)
- Rel: marker via orthology, IEA based on NFKB1 (Hsa)
- rg: marker via orthology, IEA based on NBEA (Hsa)
- rictor: marker via orthology, IEA based on RICTOR (Hsa)
- Rrp40: marker via orthology, IEA based on EXOSC3 (Hsa)
- run: marker via orthology, IEA based on RUNX3 (Hsa)
- RunxA: marker via orthology, IEA based on RUNX1 (Hsa), RUNX3 (Hsa)
- RunxB: marker via orthology, IEA based on RUNX1 (Hsa), RUNX3 (Hsa)
- Scgalpha: marker via orthology, IEA based on SGCE (Hsa)
- Set2: marker via orthology, IEA based on SETD2 (Hsa)
- SF2: marker via orthology, IEA based on SRSF1 (Hsa)
- Sh: marker via orthology, IEA based on KCNA5 (Hsa)
- smal (smoke alarm): implicated via orthology, IEA based on DDR2 (Hsa)
- smo: marker via orthology, IEA based on SMO (Hsa)
- smp-30: marker via orthology, IEA based on RGN (Hsa)
- Sod2: implicated via orthology, IEA based on SOD2 (Hsa)
- spo: implicated via orthology, IEA based on CYP1A1 (Hsa)
- spok: implicated via orthology, IEA based on CYP1A1 (Hsa)
- Src42A: marker via orthology, IEA based on SRC (Hsa)
- St1: implicated via orthology, IEA based on SULT1A1 (Hsa)
- St3 (Sulfotransferase 3): implicated via orthology, IEA based on SULT1A1 (Hsa)
- Stim: marker via orthology, IEA based on STIM1 (Hsa)
- Sytbeta (Synaptotagmin beta): marker via orthology, IEA based on SYT13 (Hsa)
- tai: marker via orthology, IEA based on NCOA2 (Hsa)
- tefu (telomere fusion): marker via orthology, IEA based on ATM (Hsa)
- Tehao: implicated via orthology, IEA based on TLR2 (Hsa), TLR4 (Hsa)
- Tes: marker via orthology, IEA based on TES (Hsa)
- Tet: marker via orthology, IEA based on TET2 (Hsa) | implicated via orthology, IEA based on TET2 (Hsa)
- Tl: implicated via orthology, IEA based on TLR2 (Hsa), TLR4 (Hsa)
- Toll-9: implicated via orthology, IEA based on TLR2 (Hsa)
- trp (transient receptor potential): marker via orthology, IEA based on TRPC1 (Hsa)
- Trpgamma: marker via orthology, IEA based on TRPC1 (Hsa)
- trr (trithorax-related): marker via orthology, IEA based on KMT2D (Hsa)
- Utx: implicated via orthology, IEA based on KDM6A (Hsa)
- Xpd: implicated via orthology, IEA based on ERCC2 (Hsa)
- XRCC1: implicated via orthology, IEA based on XRCC1 (Hsa)
- Zir: marker via orthology, IEA based on DOCK6 (Hsa)

Further genes annotated to more specific terms (26):
- Cat (Catalase)
- CatB (Catalase B)
- Cbl (Cbl proto-oncogene)
- CD98hc (CD98 heavy chain)
- CG5989 (uncharacterized protein)
- ci (cubitus interruptus)
- Det (Deterin)
- Gtpx (Glutathione peroxidase homolog with thioredoxin peroxidase activity)
- hbn (homeobrain)
- ldd (lipid droplet defective)
- Mkk4 (MAP kinase kinase 4)
- mre11 (meiotic recombination 11)
- mys (myospheroid)
- p38a (p38a MAP kinase)
- p38b (p38b MAP kinase)
- PolE1 (DNA polymerase epsilon subunit 1)
- Pph13 (PvuII-PstI homology 13)
- Ptp36E (Protein tyrosine phosphatase 36E)
- Ptp99A (Protein tyrosine phosphatase 99A)
- Rb97D (Ribonuclear protein at 97D)
- Rbp4 (RNA-binding protein 4)
- RNaseX25 (Ribonuclease X25)
- Rtel1 (Regulator of telomere elongation helicase 1)
- SPARC (Secreted protein, acidic, cysteine-rich)
- Stat92E (Signal-transducer and activator of transcription protein at 92E)
- Vha44 (Vacuolar H[+] ATPase 44kD subunit)
